protein delipidation (GO:0051697)
Mus musculus, miEAA, GO Annotations indirect mature

microRNAs (3):
mmu-miR-1192, mmu-miR-223-3p, mmu-miR-495-3p
